# Hypoplasia of the zygomatic bone

Organism: Homo sapiens
Source: DisGeNET, all sources
Class: Anatomical Abnormality

Score 0.1 to 0.3 (29):
BLM, BRAF, RUNX2, COL11A1, ELN, FGFR2, GTF2I, KRAS, LIMK1, NOTCH2, PEPD, MAP2K1, MAP2K2, NECTIN1, RFC2, SLC16A2, TCOF1, CLIP2, OFD1, BAZ1B, POLR1C, GTF2IRD1, SEMA3E, SF3B4, TBL2,
POLR1D, CHD7, TWIST2, VPS13B

UMLS: C4021242
